# autosomal dominant intellectual developmental disorder 1

Organism: Drosophila melanogaster
Source: Alliance of Genome Resources disease annotations
Evidence codes: IEA electronic annotation

An autosomal dominant intellectual developmental disorder that has material basis in an autosomal dominant mutation of the MBD5 gene on chromosome 2q23.1.

Associated genes (1):
- sba (six-banded): implicated via orthology, IEA based on MBD5 (Hsa)

Identifier: DOID:0070031
Synonyms: autosomal dominant mental retardation 1; autosomal dominant non-syndromic intellectual disability 1; intellectual disability, autosomal dominant 1; MBD5 associated neurodevelopmental disorder; MBD5-related condition; MRD1
Parent terms: is a autosomal dominant intellectual developmental disorder
